cytoplasmic translational termination
Dictyostelium discoideum, Gene Ontology annotations

The process resulting in the release of a polypeptide chain from the ribosome in the cytoplasm, usually in response to a termination codon.

Identifier: GO:0002184
Parent terms: is a translational termination; part of cytoplasmic translation
Aspect: biological process
Evidence codes: IBA biological aspect of ancestor

Genes annotated directly (1):
- erf1 (eukaryotic petide chain release factor subunit 1): involved in, IBA
